GO term: MAP kinase kinase kinase kinase activity
Species: Xenopus laevis
Database: Gene Ontology annotations
Description: Catalysis of the phosphorylation of serine and threonine residues in a mitogen-activated protein kinase kinase kinase (MAPKKK), resulting in activation of MAPKKK. MAPKKK signaling pathways relay, amplify and integrate signals from the plasma membrane to the nucleus in response to a diverse range of extracellular stimuli.
Identifier: GO:0008349
Synonyms: MAP4K activity; MAPKKKK
Parent terms: is a protein serine/threonine kinase activity
Aspect: molecular function
Evidence codes: IEA electronic annotation

Genes annotated directly (3):
- map4k3.L (mitogen-activated protein kinase kinase kinase kinase 3 L homeolog): enables, IEA
- map4k5.L (mitogen-activated protein kinase kinase kinase kinase 5 L homeolog): enables, IEA
- map4k5.S (mitogen-activated protein kinase kinase kinase kinase 5 S homeolog): enables, IEA
